PMC2775805__F6
Homo sapiens, Harmonizome dataset PFOCR Pathway Figure Associations 2024

Molecular pathway analysis of genes regulated in the NAc by the HDAC inhibitor MS-275 after chronic social defeat stress (Pathway Figure Optical Character Recognition, )

Study: PMC2775805
Link: https://pfocr.wikipathways.org/figures/PMC2775805__F6.html
Set type: pathway
Association: protein-pathway associations extracted from figures in published literature
Measurement: association by literature curation

Genes (8):
- REST (RE1 silencing transcription factor)
- JAK1 (Janus kinase 1)
- EGFR (epidermal growth factor receptor)
- RHO (rhodopsin)
- RGS3 (regulator of G protein signaling 3)
- ADRA1A (adrenoceptor alpha 1A)
- TGFA (transforming growth factor alpha)
- STAT2 (signal transducer and activator of transcription 2)
